Organism: Gallus gallus
Source: Gene Ontology annotations
Aspect: molecular function
Evidence codes: IBA biological aspect of ancestor; IEA electronic annotation; ISS sequence or structural similarity

Genes annotated directly (10):
- A0A8V0ZRL8: enables, IEA; IBA
- EIF2A (eukaryotic translation initiation factor 2A): enables, IEA; ISS
- HABP4 (hyaluronan binding protein 4): enables, ISS
- NAA10 (N-alpha-acetyltransferase 10, NatA catalytic subunit): contributes to, IEA
- NAA15 (N(alpha)-acetyltransferase 15, NatA auxiliary subunit): contributes to, IEA
- NCLN (nicalin): enables, IEA; ISS
- PELO: enables, IEA; ISS
- RACK1 (receptor for activated C kinase 1): enables, IEA; IBA; ISS
- SBDS: enables, ISS; IEA
- SRP72 (signal recognition particle 72): contributes to, IBA; IEA

Genes annotated directly: enables, IBA; IEA (4):
EFL1, SEC61A1, SEC61A2, EIF2S1

Genes annotated directly: enables, IBA (8):
- CPEB2 (cytoplasmic polyadenylation element binding protein 2)
- EEF2 (eukaryotic translation elongation factor 2)
- CPEB3 (cytoplasmic polyadenylation element binding protein 3)
- GTPBP6 (GTP binding protein 6 (putative))
- ZNF598 (zinc finger protein 598)
- DAP (death associated protein)
- CPEB4 (cytoplasmic polyadenylation element binding protein 4)
- CPEB1 (cytoplasmic polyadenylation element binding protein 1)

Genes annotated directly: enables, IEA (24):
- A0A8V0X4V2
- DNAJC2 (DnaJ heat shock protein family (Hsp40) member C2)
- EIF3K (eukaryotic translation initiation factor 3 subunit K)
- EIF5A (eukaryotic translation initiation factor 5A)
- EIF5A2 (eukaryotic translation initiation factor 5A2)
- EIF6 (eukaryotic translation initiation factor 6)
- FMR1 (Fragile X messenger ribonucleoprotein 1)
- GEMIN5 (gem nuclear organelle associated protein 5)
- GUF1 (GUF1 homolog, GTPase)
- HSPA5 (heat shock 70kDa protein 5 (glucose-regulated protein, 78kDa))
- IGHMBP2 (immunoglobulin mu binding protein 2)
- IMPACT (impact RWD domain protein)
- LETM1 (leucine zipper and EF-hand containing transmembrane protein 1)
- LETM2 (leucine zipper and EF-hand containing transmembrane protein 2)
- LOC107049895 (LETM1 domain-containing protein 1-like)
- MTOR (mechanistic target of rapamycin)
- NAA16 (N(alpha)-acetyltransferase 16, NatA auxiliary subunit)
- OLA1 (Obg like ATPase 1)
- PM5 (pM5 protein)
- SERBP1 (SERPINE1 mRNA binding protein 1)
- TMCO1 (transmembrane and coiled-coil domains 1)
- UNK (unk zinc finger)
- YTHDF3 (YTH N6-methyladenosine RNA binding protein 3)
- ZC3H12A (zinc finger CCCH-type containing 12A)

Further genes annotated to more specific terms (24):
ABCE1, DENR, DHX29, DHX33, EIF1, EIF1B, ERAL1, G3BP1, GTPBP10, LARP1, LTN1, MALSU1, MPV17L2, MTIF3, MTRES1, MTRFR, NDUFAB1, NEMF, NMD3, PTCD3, RBFA, SMIM4, UNG, USP16

GO term: ribosome binding
Binding to a ribosome.
Identifier: GO:0043022
Parent terms: is a ribonucleoprotein complex binding
Child terms with annotated genes: ribosomal large subunit binding (13); ribosomal small subunit binding (13); mitochondrial ribosome binding (6)
